Relations of Homo sapiens LRP1B in curated interaction databases, through Pathway Commons

LRP1B interacts with ANKRD36B (BioGRID) [PMID 33961781]; APP (IntAct/BioGRID/HPRD) [PMID 15126508, 32814053]; ARRB1 (IntAct/BioGRID) [PMID 17620599]; ATF2 (BIND) [PMID 15546613]; C2CD4B (BioGRID) [PMID 33961781]; CCL26 (BioGRID) [PMID 33961781]; CHRDL1 (IntAct/BioGRID) [PMID 28514442, 33961781]; CHRNA4 (IntAct) [PMID 32814053]; CLU (BioGRID) [PMID 21420681]; CTNNB1 (BIND) [PMID 15735679]; CUL3 (BioGRID) [PMID 35563538]; CUL4B (IntAct/BioGRID) [PMID 21145461]; DEFB123 (BioGRID) [PMID 33961781]; DEFB135 (BioGRID) [PMID 33961781]; DEFB136 (BioGRID) [PMID 33961781]; DISC1 (IntAct) [PMID 31413325]; DKK2 (BioGRID) [PMID 33961781]; DNAJC10 (IntAct/BioGRID) [PMID 28514442, 33961781]; DYRK1A (IntAct) [PMID 35914814]; E2F1 (BIND) [PMID 11799067, 15619620]; E2F3 (BIND) [PMID 11799067]; E2F4 (BIND) [PMID 11799067, 15525513, 15782160]; EGFL6 (IntAct/BioGRID) [PMID 28514442, 33961781]; ESR1 (BIND) [PMID 15345050]; EWSR1 (BioGRID) [PMID 24999758].
LRP1B interacts with FBXO2 (BioGRID) [PMID 33961781]; FEZF1 (BioGRID) [PMID 33961781]; FGA (BioGRID) [PMID 21420681]; FGB (BioGRID) [PMID 21420681]; FGG (BioGRID) [PMID 21420681]; FLI1 (BIND) [PMID 16007217]; FMR1 (IntAct) [PMID 31413325]; FOXD4L6 (IntAct/BioGRID) [PMID 26186194, 28514442, 33961781]; FOXO3 (BIND) [PMID 15688014]; GLI4 (BioGRID) [PMID 33961781]; HIF1A (BIND) [PMID 15780936]; HNRNPCL2 (IntAct/BioGRID) [PMID 30021884]; HOOK1 (BioGRID) [PMID 28718761]; HRG (BioGRID) [PMID 21420681]; HSPA5 (IntAct/BioGRID) [PMID 30021884]; IGFL3 (BioGRID) [PMID 33961781]; JUN (BIND) [PMID 15546613]; LCOR (IntAct) [PMID 35914814]; LGI1 (BioGRID) [PMID 33961781]; LRPAP1 (IntAct/BioGRID/HPRD) [PMID 11384978, 28514442, 33961781]; MBD1 (BIND) [PMID 14633992]; MBD2 (BIND) [PMID 14633992]; MBD3 (BIND) [PMID 14633992]; MECP2 (BIND) [PMID 14633992]; MKS1 (BioGRID) [PMID 35170427].
LRP1B interacts with MYC (BIND/IntAct) [PMID 15780936, 21150319]; NDP (BioGRID) [PMID 33961781]; NMS (BioGRID) [PMID 33961781]; NTN5 (BioGRID) [PMID 33961781]; OLFM3 (IntAct/BioGRID) [PMID 28514442, 33961781]; OS9 (BioGRID) [PMID 33961781]; PATE1 (BioGRID) [PMID 33961781]; PCBD1 (IntAct) [PMID 20195357]; PLAT (HPRD) [PMID 11384978]; PLAUR (HPRD) [PMID 11384978]; POLR2A (BIND) [PMID 15899964]; PPP2R2A (IntAct) [PMID 32814053]; PROK2 (BioGRID) [PMID 33961781]; PTEN (BioGRID) [PMID 21420681]; PTPRK (IntAct/BioGRID) [PMID 26186194, 28514442, 33961781]; RBL2 (BIND) [PMID 15525513]; RBX1 (BioGRID) [PMID 30349055]; RLN1 (BioGRID) [PMID 33961781]; RNASE4 (BioGRID) [PMID 33961781]; RPL10 (BioGRID) [PMID 33961781]; RPL36AL (BioGRID) [PMID 33961781]; RSPO1 (BioGRID) [PMID 26186194]; SCGB1D1 (IntAct/BioGRID) [PMID 28514442, 33961781]; SEC61B (BioGRID) [PMID 32788342]; SERPINE1 (HPRD) [PMID 11384978].
LRP1B interacts with SFRP4 (BioGRID) [PMID 26186194]; SH2D1A (BioGRID) [PMID 21420681]; SP1 (BIND) [PMID 15780936]; SULF2 (BioGRID) [PMID 33961781]; TAF1 (BIND) [PMID 15899964, 15988478]; TAFA3 (IntAct/BioGRID) [PMID 28514442, 33961781]; TAFAZZIN (IntAct/BioGRID) [PMID 26186194, 28514442, 33961781]; TGOLN2 (BioGRID) [PMID 35696571]; TIMP3 (BioGRID) [PMID 33961781]; TP53 (BIND) [PMID 15780936, 16009130]; TRIM25 (BioGRID) [PMID 29117863]; ZFP41 (IntAct/BioGRID) [PMID 26186194, 28514442, 33961781]; ZNF169 (IntAct/BioGRID) [PMID 28514442, 33961781]; ZNF224 (IntAct/BioGRID) [PMID 28514442, 33961781]; ZNF331 (IntAct/BioGRID) [PMID 28514442, 33961781]; ZNF408 (IntAct/BioGRID) [PMID 28514442, 33961781]; ZNF517 (IntAct/BioGRID) [PMID 28514442, 33961781]; ZNF563 (IntAct/BioGRID) [PMID 28514442, 33961781]; ZNF574 (BioGRID) [PMID 33961781]; ZNF8 (BioGRID) [PMID 33961781]; ZRANB1 (BioGRID) [PMID 35944360]; ZSCAN21 (BioGRID) [PMID 33961781].